HP_ABNORMAL_ORAL_PHYSIOLOGY
Homo sapiens, MSigDB 2026.2.Hs, Human Phenotype Ontology

Abnormal oral physiology. A functional anomaly of the mouth (which is also known as the oral cavity). []

Exact source: HP:0031815

Members (707):
ZBTB11, HLA-DQB1, SEC24D, CAV1, FBLN1, GAA, RBM28, LMNB2, TBC1D24, WDR26, GREM2, HERC1, SPP1, RARA, ANG, PIGG, NLRP12, P2RY11, GTF2H5, ABCD3, SP7, SMARCA4, TOE1, TGFA, CLPB,
CEP120, RILPL1, IRF5, MT-CO1, TRAF6, ATP7B, DNASE1, SERAC1, NOTCH3, PAPPA2, EVC, SMARCE1, SMN2, KLHL20, CXCR4, GNS, RECQL, FXR1, GABRG2, IRF6, DLG1, ERBB4, NELFA, PI4KA, DPH1,
FAT4, POLR3B, SNRPN, PFN1, ARSB, MEG3, TBK1, RPS6KA3, APC, FAM111A, PDGFRA, MAGEL2, CFAP410, DDC, LYST, ANKLE2, CD3D, ROR2, MAP3K7, ELOVL4, SATB2, PDGFRB, TREX1, VARS1, JUP,
TBX1, UGGT1, SMARCC2, GINS3, NALCN, SLC1A4, KRT16, IKZF2, EXOSC9, SLC9A6, CYP27A1, OSTM1, ANKH, FGF3, NSD1, LRP6, CERT1, CBFB, TUBB3, TRAC, FERMT1, SPTSSA, HACD1, CLDN10, MEFV,
PTH1R, PYROXD1, PRPH, SH3PXD2B, SIM1, ARID2, BCORL1, DNM1L, KRT17, SMN1, KMT2D, SUPT7L, C4A, DKC1, FOXG1, SLC12A2, TAF4, TPM3, CD3G, PLEKHM1, IL6ST, PRKAR1A, CHD6, NRXN1, VAPB,
ERCC1, SRP19, BCOR, MYSM1, SOX11, FAS, FGFR1, KCNC2, OPTN, MID1, TPM2, SMC1A, FGFR3, COPZ1, UBE3A, SELENON, GRIN2D, PUS7, HPDL, ADAMTS3, TLR7, TNFRSF11B, VDR, SMC3, CCR6,
PLD4, NOTCH2, PIK3R1, DLAT, CTSK, NEFH, DEAF1, VPS4B, CDH1, HNRNPH2, SEC23A, CCBE1, TBCD, SEMA3E, TERC, MSL2, MAP3K20, GNAS, SLC25A12, AP4B1, LETM1, SLC13A5, KDM6B, PLCB4, NPHS1,
C1R, CEBPE, MTPAP, TNIP1, C1S, CD40LG, ANTXR1, SETD5, ARID1A, ITGB4, MTHFS, FCGR3B, SYT2, SASH1, SLC39A14, DMP1, GRIN2A, TASP1, RAG1, MED16, P4HA2, IL6, F2, HYOU1, SLC6A19,
HCRT, CA2, FLNB, TM2D3, MECP2, STAT3, ATP1A2, MEGF10, TH, SPEN, HDAC4, RAG2, GJA1, MED27, TCIRG1, DOCK2, SH3TC2, APC2, KNSTRN, RORC, F8, SLC35C1, PPFIA3, LAMA2, PXK,
LAMB2, NEK1, CTSC, RIN2, ZFX, GNB2, PTS, KIF15, ITPR1, NOTCH2NLC, SPTBN1, IL12A-AS1, PABPN1, WNT10B, F13A1, PRKDC, EDNRA, DPYD, KAT6B, ASAH1, STRADA, SNAPC4, LRP4, ELOVL1, LNPK,
ATXN7L3, OBSCN, RFX5, NDUFB11, ZNF341, MOCS3, RHOA, ARHGEF38, NCF4, FRAS1, VRK1, AMER1, SOX4, FLNA, VAC14, PDE10A, BMP4, RTL1, SMARCD1, MATR3, CYBC1, MPZ, TLR8, IL12A, KCNH1,
PIGL, CHST3, LEMD2, RAD21, ARID1B, AP4S1, CLTRN, TICAM1, IKBKG, SNX14, BCL11B, SCNN1B, PIK3CD, GABRA1, GLI3, TTI1, DNA2, PTPA, SPART, CD247, ERCC8, AGTPBP1, PML, CPLX1, RSPO1,
CXCR2, POU3F3, TCF4, CYBA, CHAMP1, PRKACB, NPM1, ZAP70, TBL1XR1, DLK1, SQSTM1, EFL1, ITGA7, SLC25A21, GCH1, TLR4, DSP, SLC37A4, MAU2, PORCN, NIPBL, MBD5, LCK, CAMK2B, SLC39A13,
ATXN2, TRIO, SCN9A, IL11RA, TINF2, TANGO2, HLA-DQA1, KMT2C, CLDN11, SLC52A3, ZNF365, DVL1, AEBP1, WNT5A, PMP22, GSN, ATP10A, ADNP, CAMTA1, NOD2, F5, KCNJ2, SUOX, PARN, LBR,
SCN1A, ARHGAP29, EP300, SH3BP2, PIK3CA, RACGAP1, MSX1, EIF2S3, TNFSF11, STAT5B, MRE11, IGF1, BRD4, LGI3, DPF2, VWA1, PLA2G6, GRHL2, PAK3, HLA-DRB1, RUNX2, KCTD1, UBQLN2, PIGF, CACNA1A,
TEKT3, JAZF1, TNFSF4, PCGF2, SPECC1L, EGR2, MKS1, AIFM1, ITPR3, FIG4, ORAI1, PTCH1, TSPOAP1, IGHG1, EXOSC8, CUL7, RECQL4, ELMO2, HOXD13, IL2RG, HNRNPA1, VCP, ADPRS, IKZF1, POLG,
ATP1A3, BANK1, GRIK2, RMND1, CHD7, UBA1, FIP1L1, SRCAP, UBE2L3, SOD1, KICS2, EDN1, RAB23, KIF1A, TNFAIP3, ZC4H2, SATB1, SLC12A5, CDH11, KIAA0319L, B4GALT7, EDARADD, LAMA3, KRT14, EDA2R,
PIGT, MYL2, KCNJ5, IL10, DCTN1, TRIP11, ENPP1, RETREG1, UNC13A, NCF2, ACP5, COL3A1, NABP1, CYP2R1, SLC16A2, F13B, IFIH1, IL2RA, DNAJC21, DLX4, C4B, NAXD, FBXO28, TFRC, FCGR2B,
QDPR, SCNN1G, SCN2A, ZEB2, SBDS, PRX, CTSH, SLC9A7, KRT6B, TOP2B, CRTAP, HOXB1, GABBR2, CAT, FASLG, AP4E1, SHMT2, WNT10A, MALT1, PAX9, AHDC1, EXOSC3, C2CD3, RNU2-2, PPP2R5D,
DAO, EDAR, KDM6A, CD3E, SERPING1, NUMA1, NLRP3, ABCA5, RNF125, ANXA11, GRIN1, TGFB1, IDS, SAMD9, FOXP1, SERPINE1, FGF10, ATP13A2, OCRL, PRPS1, MED12, ATP6V0A2, GIPC1, UBR1, IKBKB,
INSR, HIVEP2, KLRC4, CARD9, FBXO22, THRA, SLC39A4, CYBB, KIF23, SLC29A3, SLC1A2, GDF5, CHCHD10, CARMIL2, STAT1, TP63, SPTLC1, MAN2B2, OBSL1, NONO, GLI1, KCNK9, ALDH3A2, PCDH19, ZMPSTE24,
RIC1, ETS1, KIF7, PTPN22, GJB2, AP3B1, TFAP2B, UBAC2, NAA10, FUS, OCA2, PDE4D, EDA, P4HB, STX16, SNX10, CCNF, ATP6V1B2, CTNNB1, FAM20C, GLT8D1, GFM2, CILK1, PDCD1, ELP1,
IL23R, FOSL2, NUTM2B-AS1, TREM2, STAT4, SLC52A2, F10, ELFN1, CCR1, NDUFS4, ERCC6, CHMP2B, MOG, MTRFR, LRP12, PRUNE1, FGFR2, ADAMTSL1, FOXN1, LEF1, IL17RA, MVK, CORO1A, GHR, NTNG2,
PLG, COBLL1, ITGB2, TSPYL1, ACTA1, GNAI3, NSD2, RSRC1, ADGRG1, IRAK1, TARDBP, TRANK1, LONP1, GTF3C3, ATP6AP2, FGD1, TUBB2B, SCNN1A, PEX1, TONSL, AIRE, ELANE, CCN2, DCLRE1C, LPIN1,
PRKACA, SELENBP1, SLC25A46, CSTB, JAK3, ATRX, TWIST2, POLR3A, CACNA1I, MAT1A, GLE1, H4C5, PRRT2, TRAF3IP2, TUBB4A, INPP4A, CYP27B1, FAM20A, CCDC8, MT-CO3, CTLA4, SMARCA2, SMCHD1, COLQ, NEUROG1,
ALPL, SBF2, NDC1, BLK, ZSWIM6, HDAC8, DYNC2LI1, EHMT1, RAB11B, KRT6A, TNFRSF11A, NOP56, PIGA, ZBTB16, SMARCB1, WDR1, NAA20, STK4, IL17RC, IRF9, ALS2, GPT2, SUMO1, AP4M1, ERAP1,
INTU, NFIX, RAI1, EXTL3, FOXP2, MIA3, RNU5B-1, CHRM3, ADSS1, FARS2, SETBP1, TAF15, SCN1B, IFNGR1, NCF1, CFTR, PTHLH, MBTPS1, EVC2, KDF1, CR2, ANAPC1, CREBBP, CASP10, SEC61A1,
NECTIN1, NTRK1, IRF2BP2, GFI1, VPS13A, MMP2, RNU4-2, LMNA, SYNGAP1, TERT, DHCR7, SKOR2, GJB6, ALMS1, WNK1, ERCC4, ATP11A, NEXMIF, SFRP4, PYGM, HLA-B, ITGAM, COL13A1, ZBTB7A, TRPS1,
ARX, AMMECR1, SRPX2, CTBP1, PRKD1, CLCN7, CHRNA1
